GO term: L-cysteine catabolic process
Species: Escherichia coli K-12
Database: Gene Ontology annotations
Description: The chemical reactions and pathways resulting in the breakdown of L-cysteine.
Identifier: GO:0019448
Synonyms: L-cysteine breakdown; L-cysteine catabolism; L-cysteine degradation
Parent terms: is a sulfur amino acid catabolic process; is a amino acid catabolic process; is a proteinogenic amino acid catabolic process
Aspect: biological process
Evidence codes: IBA biological aspect of ancestor; IDA direct assay; IEA electronic annotation; IMP mutant phenotype; NAS non-traceable author statement

Genes annotated directly (10):
- decR (DNA-binding transcriptional activator DecR): involved in, IMP PMID:27435271
- metC (cystathionine beta-lyase/L-cysteine desulfhydrase/alanine racemase): involved in, IBA
- cyuA (L-cysteine desulfidase): involved in, IMP PMID:27435271; IBA
- iscU (scaffold protein for): involved in, NAS PMID:20404999
- iscS (cysteine desulfurase IscS): involved in, IDA PMID:10739946; IDA PMID:10753862; IDA PMID:16387657; NAS PMID:20404999
- csdA (cysteine sulfinate desulfinase): involved in, IDA PMID:9278392; IEA
- tusA (sulfur transfer protein TusA): involved in, IDA PMID:16387657
- sufS (L-cysteine desulfurase): involved in, IEA
- thiI (tRNA uridine 4-sulfurtransferase): involved in, IDA PMID:10753862
- cyuP (L-cysteine importer): involved in, IMP PMID:27435271

Complexes and other annotated entities (5):
- iscS-tusA cysteine desulfurase complex: involved in, IDA PMID:16387657
- L-cysteine desulfurase complex: involved in, IDA PMID:10739946
- csdA L-cysteine desulfurase complex: involved in, IDA PMID:9278392
- iscS-thiI sulfurtransferase complex: involved in, IDA PMID:10753862
- iscS-iscU iron-sulfur cluster assembly complex: involved in, NAS PMID:20404999
